# positive regulation of vulval development (GO:0040026)

Organism: Caenorhabditis elegans
Source: WormEnrichr library GO Biological Process GeneRIF
Set type: genes linked to the term through PubMed papers that mention both

Genes (9):
vps-52, lin-26, elt-6, sem-4, let-23, egl-17, lin-1, lin-39, eps-8
